Gene list: PMC9019037-41467 2022 29498 MOESM5 ESM.xlsx-Sheet1-CTCF Signature CTCF
Species: Homo sapiens
Database: Enrichr library Rummagene transcription factors
Study: PMC9019037
Set type: gene sets mined from supplementary tables of open-access papers
Resource: https://rummagene.com/

Genes (85):
RIGI OPTN PARP12 IFI44L DENND4B APOL6 IFIT2 APOL2 CTCF XAF1 APOL3 OAS3 DEF8 KRT83 PARP10 CMPK2 OAS2 TAP1 GBP3 BATF2 IFNB1 IFI27L1 LGALS9 IFIT1 NLRC5
BST2 PCDHB13 DDX60 APOL4 UBE2L6 IFI27 TMEM140 OAS1 IFNL3 USP41P IFITM3 OASL TRANK1 B4GALNT1 GBP2 IFIT1B RSAD2 PLSCR1 IFNL1 MX2 PARP14 PCDHB8 CHD3 B2M IFI27L2
PPA2 USP18 APOL1 LGALS9B ISG15 HFE GBP1 TRIM21 LGALS9C CD74 CCL5 IFI35 UBA7 IFNL2 IFIH1 LGALS3BP PARP9 KRT80 IFITM1 PSMB9 MX1 IFI44 IFITM2 ERAP1 CFB
PLEKHA4 ISG20 TAP2 SHFL PSIP1 PSMB8 RTP4 SAMHD1 SELL IFIT3
